Organism: Drosophila melanogaster
Source: Gene Ontology annotations
Aspect: biological process
Evidence codes: IBA biological aspect of ancestor; IDA direct assay; IEA electronic annotation; IGI genetic interaction; IMP mutant phenotype; ISS sequence or structural similarity

Genes annotated directly (16):
- alpha-Man-IIa (alpha-Mannosidase class II a): involved in, IEA
- CG33774 (uncharacterized protein): involved in, ISS
- wol (wollknaeuel): involved in, IGI with UniProtKB:P40350 PMID:18403407
- sff (sugar-free frosting): involved in, IMP PMID:21205799
- CG3149 (uncharacterized protein): involved in, ISS
- kud (kuduk): involved in, ISS; IEA
- Alg3 (ALG3, alpha-1,3- mannosyltransferase): involved in, IMP PMID:29870719
- Alg10 (ALG10 alpha-1,2-glucosyltransferase): involved in, IMP PMID:39191750; IBA
- xit (xiantuan): involved in, IMP PMID:24681004; IMP PMID:39191750
- OstDelta (Oligosaccharide transferase Delta subunit): involved in, ISS; IBA; IEA
- Ost48 (Oligosaccharyltransferase 48kD subunit): involved in, IEA; ISS; IBA
- FucTA (alpha1,3-fucosyltransferase A): involved in, IDA PMID:11382750; IMP PMID:16314421
- Pmm2 (Phosphomannomutase type 2): involved in, IMP PMID:26940433; IBA
- meigo (medial glomeruli): involved in, IMP PMID:23624514
- GCS1 (Glucosidase 1): involved in, IMP PMID:34544850; IBA; IEA
- Dad1 (Defender against apoptotic cell death 1): involved in, IMP PMID:27693235; IBA

Genes annotated directly: involved in, ISS; IBA (7):
CG31460, CG33303, CG9662, FucT6, Ostgamma, Stt3A, Stt3B

Genes annotated directly: involved in, IBA (9):
- NTPase (NTPase)
- Mgat4b (alpha-1,3-mannosyl-glycoprotein 4-beta-N-acetylglucosaminyltransferase b)
- Gnptab (N-acetylglucosamine-1-phosphate transferase subunits alpha and beta)
- Mgat2 (Mannosyl (alpha-1,6-)-glycoprotein beta-1,2-N-acetylglucosaminyltransferase)
- Mgat4a (alpha-1,3-mannosyl-glycoprotein 4-beta-N-acetylglucosaminyltransferase a)
- Mgat1 (Mannosyl (alpha-1,3-)-glycoprotein beta-1,2-N-acetylglucosaminyltransferase)
- Uggt (UDP-glucose-glycoprotein glucosyltransferase)
- Alg12 (Alg12 alpha-1,6-mannosyltransferase)
- Alg9 (ALG9, alpha-1,2-mannosyltransferase)

Further genes annotated to more specific terms (35):
Alg1, Alg11, Alg13, Alg14, Alg2, Alg7, alpha-Man-Ia, alpha-Man-Ib, alpha-Man-IIb, beta4GalNAcTA, beta4GalT7, CG12715, CG12910, CG3655, CG7840, CG9395, Dpm1, Dpm2, Dpm3, ENGase, fdl, FucTB, FucTC, FucTD, GalT1,
GCS2alpha, GCS2beta, GlcAT-P, GlcAT-S, gny, Hexo1, Hexo2, ninaA, SiaT, Tango14

GO term: protein N-linked glycosylation
A protein glycosylation process in which a carbohydrate or carbohydrate derivative unit is added to a protein via the N4 atom of an asparagine residue.
Identifier: GO:0006487
Synonyms: protein amino acid N-linked glycosylation
Parent terms: is a glycoprotein biosynthetic process
Child terms with annotated genes: dolichol-linked oligosaccharide biosynthetic process (19); N-glycan processing (29); protein post-translational transfer of dolichol-linked oligosaccharide (1); protein co-translational transfer of dolichol-linked oligosaccharide (2)
